# basal communicating artery

Organism: Danio rerio
Source: ZFIN single-gene phenotypes, by affected structure or process
Aspect: zebrafish anatomy

Artery that extends horizontally across the brain midline which is fed by the caudal division of the internal carotid artery. Three pairs of central arteries extend from the basal communicating artery (BCA), the anterior, middle and  posterior mesencephalic central arteries. The BCA does not correspond to the anterior communicating artery of the mammalian circle of Willis.  The BCA is unpaired.

Genes whose perturbation gives this phenotype (10):
- abcc9 (ATP binding cassette subfamily C member 9): (kinked) abcc9<hu11859/+>; la116Tg ZDB-PUB-181026-16; (increased curvature) abcc9<hu11859/+>; la116Tg ZDB-PUB-181026-16
- bmp10 (bone morphogenetic protein 10): (increased size) pt505Tg; y7Tg + MO1-bmp10 ZDB-PUB-130729-9; (increased diameter) bmp10<pt527/pt527> ZDB-PUB-191213-6
- acvrl1 (activin A receptor like type 1): (increased size) acvrl1<y6/y6>; la116Tg ZDB-PUB-150515-10; (increased size) acvrl1<y6/y6>; pt504Tg ZDB-PUB-150515-10; (increased size) acvrl1<y6/y6>; y1Tg ZDB-PUB-020820-13; 11 more
- pitpnm3 (PITPNM family member 3): (deformed) pku6Tg + MO2-pitpnm3 ZDB-PUB-180820-10; (deformed) pku6Tg + MO1-pitpnm3 ZDB-PUB-180820-10; (dilated) pku6Tg + MO2-pitpnm3 ZDB-PUB-180820-10; 3 more
- sars1 (seryl-tRNA synthetase 1): (deformed) pku6Tg + MO4-sars1 ZDB-PUB-180820-10; (dilated) pku6Tg + MO4-sars1 ZDB-PUB-180820-10; (deformed) pku6Tg + MO1-sars1 ZDB-PUB-180820-10; 3 more
- pdgfrb (platelet-derived growth factor receptor, beta polypeptide): (lacks parts or has fewer parts of type vascular associated smooth muscle cell) pdgfrb<um148/um148>; ca8Tg ZDB-PUB-210728-39
- lemd3 (LEM domain containing 3): (fused with primordial midbrain channel) pku6Tg + MO1-lemd3 ZDB-PUB-180820-10; (dilated) pku6Tg + MO1-lemd3 ZDB-PUB-180820-10; (deformed) pku6Tg + MO1-lemd3 ZDB-PUB-180820-10; 3 more
- tnnt2a (troponin T type 2a (cardiac)): (absent) WT + MO1-tnnt2a ZDB-PUB-240511-6; (increased amount) WT + MO1-tnnt2a ZDB-PUB-240511-6; (decreased amount) WT + MO1-tnnt2a ZDB-PUB-240511-6
- dll4 (delta like canonical Notch ligand 4): (increased size) la116Tg + MO2-dll4 ZDB-PUB-150515-10
- kcnj8 (potassium inwardly rectifying channel subfamily J member 8): (kinked) kcnj8<hu11872/+>; la116Tg ZDB-PUB-181026-16; (increased curvature) kcnj8<hu11872/+>; la116Tg ZDB-PUB-181026-16

Identifier: ZFA:0005000
Synonyms: BCA
Parent terms: is a artery; part of cranial blood vessel
